GO term: L-leucine catabolic process
Species: Bos taurus
Database: Gene Ontology annotations
Description: The chemical reactions and pathways resulting in the breakdown of L-leucine.
Identifier: GO:0006552
Synonyms: L-leucine breakdown; L-leucine catabolism; L-leucine degradation
Parent terms: is a L-leucine metabolic process; is a branched-chain amino acid catabolic process; is a proteinogenic amino acid catabolic process
Aspect: biological process
Evidence codes: IBA biological aspect of ancestor; IEA electronic annotation; ISS sequence or structural similarity

Genes annotated directly (4):
- HMGCLL1 (3-hydroxy-3-methylglutaryl-CoA lyase like 1): involved in, IBA
- HMGCL (3-hydroxy-3-methylglutaryl-CoA lyase): involved in, IBA; IEA
- IVD (isovaleryl-CoA dehydrogenase): involved in, ISS; IBA; IEA
- MCCC2 (methylcrotonyl-CoA carboxylase subunit 2): involved in, IBA; IEA
